electron transfer activity
Dictyostelium discoideum, Gene Ontology annotations

A molecular function representing the directed movement of electrons from one molecular entity to another, typically mediated by electron carriers or acceptors, resulting in the transfer of energy and/or the reduction-oxidation (redox) transformation of chemical species. This activity is fundamental to various biological processes, including cellular respiration and photosynthesis, as well as numerous enzymatic reactions involved in metabolic pathways.

Identifier: GO:0009055
Parent terms: is a molecular_function
Child terms with annotated genes: cytochrome-c oxidase activity (6); electron-transferring-flavoprotein dehydrogenase activity (4); quinol-cytochrome-c reductase activity (3); NADH dehydrogenase (ubiquinone) activity (16)
Aspect: molecular function
Evidence codes: IBA biological aspect of ancestor; IEA electronic annotation; ISS sequence or structural similarity

Genes annotated directly (6):
- cyb5A (cytochrome b5 A): enables, ISS
- DDB_G0267486 (hypothetical protein): enables, IBA
- etfa (electron transfer flavoprotein alpha subunit): enables, IEA; IBA
- etfb (electron transfer flavoprotein beta subunit): enables, IEA; IBA
- cyb5B (cytochrome b5 B): enables, ISS
- cytC (cytochrome c): enables, IEA; ISS; IBA

Genes annotated directly: enables, IEA (7):
rsc43 DDB_G0281603 sdhC cyc1 cytB sdhB cox3

Further genes annotated to more specific terms (26):
- aifB (hypothetical protein)
- aifC (hypothetical protein)
- aifD (hypothetical protein)
- cox1/2
- cxdA (cytochrome c oxidase subunit IV)
- cxgE (cytochrome c oxidase subunit VIIe)
- cxgS (cytochrome oxidase subunit VIIs)
- DDB_G0269220 (cytochrome c oxidase subunit VIb)
- DDB_G0270104 (hypothetical protein)
- etfdh (electron transfer flavoprotein-ubiquinone oxidoreductase)
- nad1
- nad11
- nad2
- nad3
- nad4
- nad4L
- nad5
- nad6
- nad7
- nad9
- ndufs4 (ETC complex I subunit conserved family protein)
- ndufs7 (NADH dehydrogenase Fe-S protein 7)
- ndufs8 (NADH dehydrogenase Fe-S protein 8)
- ndufv1 (NADH dehydrogenase ubiquinone flavoprotein 1)
- ndufv2 (NADH dehydrogenase)
- ucr (Rieske iron-sulfur protein)
